Disease: spermatogenic failure 102
Species: Xenopus laevis
Database: Alliance of Genome Resources disease annotations
Description: A spermatogenic failure characterized by male infertility due to oligoasthenoteratozoospermia with sperm in reduced concentration that are immotile due to multiple morphologic abnormalities of the flagella, including absent, short, coiled, and irregular-caliber flagella that has material basis in homozygous mutation in the CFAP206 gene on chromosome 6q15.
Identifier: DOID:0070731
Synonyms: SPGF102
Parent terms: is a autosomal recessive disease; is a spermatogenic failure
Evidence codes: IEA electronic annotation

Associated genes (1):
- cfap206.L (cilia and flagella associated protein 206 L homeolog): implicated via orthology, IEA based on CFAP206 (Hsa)
